Phenotype: Enamel hypomineralization
Species: Homo sapiens
Database: Human Phenotype Ontology gene annotations
Description: A decreased amount of enamel mineralization. Hypomineralized enamel has a brown discoloration and brittle aspect.
Identifier: HP:0006285
Synonyms: Decreased enamel mineralisation; Hypomineralization of enamel; Mottled tooth enamel; Poorly mineralized tooth enamel
Parent terms: is a Abnormal dental enamel morphology
Child terms with annotated genes: Hypocalcification of dental enamel (1); Hypomature dental enamel (1)

Genes with this phenotype in their diseases (9):
- AMTN (amelotin): amelogenesis imperfecta type 3B (OMIM:617607, 1/1)
- DIAPH1 (diaphanous related formin 1): DIAPH1-related sensorineural hearing loss-thrombocytopenia syndrome (ORPHA:494444, occasional)
- DLX3 (distal-less homeobox 3): Tricho-dento-osseous syndrome (ORPHA:3352, frequent)
- ENAM (enamelin): amelogenesis imperfecta type 1C (OMIM:204650, 3/3)
- GPR68 (G protein-coupled receptor 68): amelogenesis imperfecta, hypomaturation type, IIa6 (OMIM:617217)
- KLK4 (kallikrein related peptidase 4): amelogenesis imperfecta type 2A1 (OMIM:204700, 2/2)
- ODAPH (odontogenesis associated phosphoprotein): amelogenesis imperfecta hypomaturation type 2A4 (OMIM:614832)
- PHEX (phosphate regulating endopeptidase X-linked): X-linked dominant hypophosphatemic rickets (OMIM:307800)
- WDR72 (WD repeat domain 72): amelogenesis imperfecta hypomaturation type 2A3 (OMIM:613211)

Further genes annotated to more specific terms (1):
- RELT (RELT TNF receptor)
